Transient receptor potential channel
Homo sapiens, Harmonizome dataset InterPro Predicted Protein Domain Annotations

Link: https://www.ebi.ac.uk/interpro/entry/IPR004729
Set type: protein domain
Association: protein-protein domain associations by sequence similarity to domain signatures
Measurement: association by computational motif search

Genes (11):
- TRPC5 (transient receptor potential cation channel subfamily C member 5)
- TRPV4 (transient receptor potential cation channel subfamily V member 4)
- TRPC1 (transient receptor potential cation channel subfamily C member 1)
- TRPC6 (transient receptor potential cation channel subfamily C member 6)
- TRPV6 (transient receptor potential cation channel subfamily V member 6)
- TRPV2 (transient receptor potential cation channel subfamily V member 2)
- TRPV5 (transient receptor potential cation channel subfamily V member 5)
- TRPV1 (transient receptor potential cation channel subfamily V member 1)
- TRPC7 (transient receptor potential cation channel subfamily C member 7)
- TRPC3 (transient receptor potential cation channel subfamily C member 3)
- TRPC4 (transient receptor potential cation channel subfamily C member 4)
